Gene list: absent supraoccipital bone
Species: Mus musculus (genes given as human orthologs)
Database: Harmonizome dataset MPO Gene-Phenotype Associations
Description: absence of the bone on the dorsal side of the great foramen of the skull, usually forming a part of the occipital in the adult, but distinct in the young (Mammalian Phenotype Ontology, MP_0004443)
Link: http://www.informatics.jax.org/searches/Phat.cgi?id=MP:0004443
Set type: phenotype
Association: gene-phenotype associations from phenotyping studies of knockout mice
Measurement: association by various assays depending on phenotype

Genes (10):
- GTF2IRD1 (GTF2I repeat domain containing 1)
- FOXC2 (forkhead box C2)
- PRRX1 (paired related homeobox 1)
- SCUBE1 (signal peptide, CUB domain and EGF like domain containing 1)
- LMX1B (LIM homeobox transcription factor 1 beta)
- HHAT (hedgehog acyltransferase)
- APAF1 (apoptotic peptidase activating factor 1)
- WDR19 (WD repeat domain 19)
- GBX2 (gastrulation brain homeobox 2)
- NKX3-2 (NK3 homeobox 2)
